Organism: Caenorhabditis elegans
Source: WormBase phenotype annotations

Genes whose perturbation gives this phenotype (3):
- bre-5 (Beta-1,3-galactosyltransferase bre-5;Hexosyltransferase): (RNAi) WBPaper00004776
- lrk-1 (Leucine-rich repeat serine/threonine-protein kinase 1): (allele) WBPaper00034758
- mop-25.3 (MO25-like protein 3): (allele) WBPaper00034758

Further genes annotated to more specific terms (252):
21ur-15611, 21ur-8828, aak-2, aakb-1, aakb-2, aass-1, aat-8, abtm-1, acdh-13, acr-16, acr-23, acs-5, acy-3, adsl-1, age-1, akt-1, akt-2, alg-1, alg-2, algn-11, algn-2, aman-2, ant-1.1, asm-3, asps-1,
atfs-1, avr-14, avr-15, bar-1, bbs-1, bbs-8, bli-4, blmp-1, bre-1, bre-2, bre-3, bre-4, C42C1.3, C47E12.2, C50H2.9, cbp-1, che-1, che-10, che-11, che-12, che-14, che-2, che-3, clk-1, cox-6A,
cox-6B, cox-6C, cpl-1, ctl-2, cup-4, cyc-2.1, cyp-14A2, cyp-33E2, daf-10, daf-11, daf-16, daf-18, daf-19, daf-2, dbd-5, dcr-1, dld-1, dpy-10, dpy-7, dpy-8, dpy-9, dve-1, dyf-1, dyf-11, dyf-13,
dyf-2, dyf-3, dyf-4, dyf-5, dyf-6, dyf-7, dyf-9, egl-18, eif-2Bdelta, elt-6, ent-1, epc-1, F13B6.1, F17A9.4, F21D5.5, F21D5.6, F28D1.13, F42A6.1, F56A4.3, F56D5.5, fmo-4, frh-1, frpr-18, fshr-1, fut-1,
fut-8, gad-3, galt-1, ger-1, glc-1, glct-6, gldi-9, glf-1, glit-1, gly-13, gpx-7, grl-19, gsr-1, gst-10, gsto-1, haps-1, hcf-1, hsf-1, ints-6, inx-8, inx-9, K07H8.5, K07H8.8, K12H4.5, lbp-4,
lbp-6, lbp-9, lec-10, lev-1, lev-10, lev-11, lev-8, lev-9, linc-161, lir-1, mars-1, mec-1, mec-5, mec-8, mev-1, mev-2, mfsd-8.3, mir-1833, mrpl-1, mrpl-12, mrpl-46, mrps-33, mrps-9, ndua-5, ndub-6,
nduc-2, nduf-2.2, nduf-9, ndus-8, nlg-1, nlp-7, nnt-1, nsun-5, nuo-3, nuo-4, ogdh-1, oig-4, osm-1, osm-12, osm-3, osm-5, osm-6, oxi-1, oxy-4, par-4, pat-4, pdi-2, pdtf-1, pha-4, phb-1,
phb-2, pifk-1B, prdx-2, prdx-3, prx-11, prx-13, prx-5, pxmp-4, qars-1, R10H10.7, R13H8.3, R13H8.5, R13H8.6, rad-8, ral-1, rgs-2, rhi-1, rpl-36, rps-23, rps-5, samt-1, scc-1, sel-12, sgk-1, skn-1,
skpo-3, sod-1, spe-26, spl-1, spr-1, spr-3, spr-4, srf-10, srf-2, srf-3, srf-5, T05A1.5, T07D3.10, T07D3.11, T14B4.19, T28A8.6, T28D6.4, tba-5, tes-1, tra-3, trx-2, tsr-2, ttr-5, tufm-1, ubh-1,
ubh-3, unc-10, unc-22, unc-29, unc-38, unc-50, unc-63, unc-74, W03G1.5, wdr-5.1, Y105E8A.47, Y105E8A.49, Y39A3CL.4, Y45F10D.7, Y47D3A.35, Y53G8AL.3, Y53G8AR.8, Y55H10A.2, Y57G11C.1147, Y69A2AR.19, Y71H2AM.1, Y71H2AM.20, Y73B3A.20, Y82E9BR.14, Y82E9BR.22,
yars-2, ykt-6

Phenotype: pesticide response variant
Animals exhibit variations in their response to any chemical substance that is used for killing pests, compared to that observed in control animals.
Identifier: WBPhenotype:0000459
Parent terms: is a organism environmental stimulus response variant
Child terms with annotated genes: paraquat response variant (182); antihelmintic response variant (54); lectin response variant (20)
